Organism: Homo sapiens
Source: Enrichr library Rummagene signatures
Set type: gene sets mined from supplementary tables of open-access papers
Resource: https://rummagene.com/

Labelled up (1212):
AAR2, AASDHPPT, ABCA13, ABCA3, ABCB8, ABCC1, ABCF1, ABCG2, ABHD1, ABHD11, ABHD2, ABI2, ABL1, ABL2, ABO, ABR, ACBD3, ACKR4, ACLY, ACOT12, ACOT13, ACP1, ACSS1, ACTR2, ADA,
ADAMTS5, ADAMTS6, ADD3, ADGRB1, ADGRV1, ADNP2, ADPRM, ADSS2, AFF1, AFF2, AFF4, AGFG1, AGL, AGO3, AHCYL1, AHNAK, AICDA, AKAP10, AKAP17A, AKAP17BP, AKAP4, AKAP9, AKIP1, ALDH5A1, ALG8,
ALMS1, ANAPC1, ANKIB1, ANKMY2, ANKRD12, ANKRD17, ANKRD28, ANKRD39, ANKS4B, ANO8, AOAH, AP1M2, AP1S3, AP2S1, AP3B1, AP3M1, AP4E1, APAF1, APBB2, APBB3, APC, APOBEC3B, APOBEC3D, APOBEC3F, APOBEC3G,
APOBEC3H, APTX, AR, ARCN1, ARF4, ARFGAP2, ARFGAP3, ARFGEF1, ARHGAP12, ARHGAP27, ARHGAP30, ARHGAP32, ARHGAP35, ARHGAP5, ARHGDIA, ARID1A, ARID4B, ARIH1, ARL14EP, ARL2BP, ARL4A, ARMC10, ARPC3, ASAP2, ASCC2,
ASH1L, ASTN2, ASXL1, ATAD2B, ATE1, ATF7IP, ATG16L1, ATG4D, ATL1, ATOSA, ATP5PF, ATP8B1, ATP9A, ATR, ATRN, ATXN1, ATXN7L3B, AUTS2, B4GALNT3, B4GAT1, BAZ1B, BAZ2A, BBS2, BBX, BCAR1,
BCAR3, BCCIP, BCDIN3D, BCL2L1, BCLAF1, BCR, BDP1, BICD1, BLTP3A, BMP2K, BMP4, BMS1, BNIP2, BNIP5, BORA, BPTF, BRD2, BRD3, BRD4, BRD8, BRINP3, BRPF1, BRWD1, BSN, BSPRY,
BTBD2, BTBD7, BTNL9, BZW1, CA5B, CAB39, CAB39L, CABIN1, CABLES2, CABS1, CACUL1, CAGE1, CALCRL, CAMK1D, CAMSAP2, CAPN1, CAPRIN1, CAPZB, CARD6, CARF, CARMIL1, CASC3, CASKIN2, CAVIN1, CBL,
CCDC14, CCDC142, CCDC28A, CCDC40, CCDC6, CCDC66, CCDC68, CCN1, CCNA1, CCND1, CCND3, CCPG1, CCSER2, CCT8L1P, CCT8L2, CD47, CDC42EP4, CDC42SE1, CDC42SE2, CDH10, CDKL2, CDKL5, CDO1, CEBPZOS, CEP164,
CEP295, CEP350, CEP68, CETN2, CFAP36, CFAP97, CFDP1, CFL1, CHCHD6, CHD6, CHD8, CHD9, CHUK, CIAO1, CIRBP, CIZ1, CKMT2, CLASP1, CLCN7, CLDND1, CLIC3, CLIC6, CLINT1, CLK2, CLPX,
CMTM4, CNOT1, CNOT9, CNPY3, CNTN1, COBLL1, COG6, COMMD6, COPA, COPS5, COQ10B, COX7B, CPSF3, CRACDL, CRB1, CREBBP, CREBL2, CREM, CRISP2, CRY2, CRYAB, CRYBG1, CSDE1, CSMD3, CSPG4,
CSPG5, CST11, CSTB, CSTF2T, CTDSPL2, CTNNA1, CTSL, CTSV, CTTN, CUL3, CUL5, CWC25, CXXC1, CYBRD1, CYP27A1, DAAM1, DARS2, DBN1, DCAF1, DCAF11, DCAF5, DCAF6, DCUN1D3, DDI1, DDI2,
DDIT4L, DDX17, DDX24, DDX3X, DDX3Y, DDX6, DDX60, DEFB1, DEFB128, DENND2A, DENND2D, DGKB, DHCR7, DHRS1, DICER1, DIPK1A, DKKL1, DLG5, DMD, DMRTA1, DMXL1, DNAH5, DNAH9, DNAI3, DNAJA1,
DNAJB4, DNAJC8, DNER, DNTTIP2, DPP8, DPY19L1, DSP, DTHD1, DUSP1, DUSP22, DYNC2I1, DYNLL1, DZIP1L, E2F4, EBF2, ECHDC1, EDC3, EDDM3A, EDDM3B, EDEM3, EED, EFCAB14, EFNA1, EFNB2, EHBP1,
EHF, EHHADH, EIF2AK1, EIF2S2, EIF3L, EIF4E, EIF4E3, EIF4EBP1, EIF4G1, EIF4G3, ELAVL1, ELAVL3, ELF5, ELL2, ELMO1, ELOA, ELOVL1, ELOVL6, EME1, EMX2, ENPP4, ENSA, EPG5, EPHA3, EPHX3,
EPS15, EPS8, ERCC5, ERCC6, EREG, ERMARD, ESCO1, ETV6, EVPL, EXO5, EXOC5, FADS3, FAM107A, FAM120A, FAM120C, FAM149A, FAM161A, FAM185A, FAM3C, FAM89A, FASN, FASTKD3, FAT1, FBF1, FBXL3,
FBXO11, FBXO38, FBXW11, FCF1, FCHSD2, FEM1C, FGF2, FHAD1, FHOD3, FKBP4, FKBP5, FLOT1, FMO2, FN1, FNBP4, FNDC3A, FNDC3B, FOCAD, FOXO3, FSIP2, FUT8, FYCO1, GAD2, GALNT11, GALNTL5,
GAREM1, GARIN4, GATA2, GATA3, GBF1, GCC2, GDE1, GEMIN5, GFPT1, GGH, GIGYF2, GIPC2, GIT1, GJC1, GK2, GLA, GLIPR2, GLIS2, GLIS3, GLRB, GLTPD2, GLYR1, GMFG, GNA11, GNAI2,
GNB2, GNE, GNL2, GOLGA4, GOLGA5, GOLGB1, GOLPH3L, GON7, GORAB, GORASP2, GPANK1, GPATCH2L, GPC4, GPD2, GPR160, GPR19, GPR31, GPR52, GRAMD2B, GRIA1, GRIK1, GRIK4, GRIN2C, GRK3, GRM3,
GRPR, GSE1, GSN, GSTCD, GTF2A1, GUCY2F, GXYLT1, H1-10, HAGH, HAPSTR1, HBP1, HCFC1, HDAC1, HECTD1, HECTD4, HELQ, HELZ, HERC1, HIF1A, HIF1AN, HIP1R, HIPK1, HIPK3, HIVEP2, HLCS,
HMBOX1, HMBS, HMG20B, HMGB4, HMGCS1, HMGN2, HNRNPA2B1, HNRNPH1, HNRNPK, HNRNPR, HNRNPU, HOXB6, HOXB8, HOXB9, HOXD3, HPS3, HS1BP3, HSF2, HYCC2, HYDIN, HYPK, IFIT2, IFT46, IGFBPL1, IGSF11,
IGSF9, IKZF2, IL1R2, IL33R, IL34, INHBB, INO80D, INPPL1, INTS11, INTS7, INTU, INVS, IPMK, IPO7, IQGAP2, IRF2BP2, IRGQ, IRS1, ITGA2B, ITGA5, ITGB8, ITPKC, ITPRIP, IWS1, JADE2,
JMY, KAT6B, KCMF1, KCNH4, KCNH8, KCNMA1, KDM4C, KDM6B, KEAP1, KIAA0753, KIAA1217, KIAA1328, KIF13A, KIF15, KIF1B, KIF5B, KLF5, KLHDC2, KLHL32, KLK10, KMT2E, KPNB1, KRT14, KRT7, KRT8,
KXD1, LAMTOR3, LARP1, LARP1B, LARP4B, LASP1, LATS1, LATS2, LAX1, LCA5, LCA5L, LCP1, LGALS3, LHX1, LIMCH1, LIN9, LIPI, LNX2, LONP2, LPCAT1, LPIN3, LPP, LRATD2, LRBA, LRRC31,
LRRC71, LRRC75A, LSM14A, LTN1, LYRM1, LYST, MACROH2A1, MAG, MAGED1, MAIP1, MAML3, MAP2K5, MAP3K1, MAP3K13, MAP3K4, MAPK1IP1L, MAPK6, MAPK8IP3, MARCHF7, MARS2, MAST4, MAT2B, MATCAP2, MAU2, MAX,
MBNL2, MBNL3, MBTD1, MCCC2, MCL1, MCM3AP, MDC1, ME2, MEAF6, MECOM, MED1, MED13, MED13L, MED14, MEF2C, MEGF11, METTL14, MEX3C, MFAP5, MFN1, MGA, MGAM2, MGAT3, MGP, MIA3,
MID2, MIDEAS, MIGA2, MIOS, MIS12, MON1A, MORC2, MOSPD1, MPHOSPH8, MPHOSPH9, MPND, MRPL4, MRPL40, MRPL44, MRPL47, MRPS6, MRS2, MRTFA, MRTFB, MSH6, MTA2, MTMR1, MTMR10, MTUS1, MUC15,
MYBBP1A, MYH14, MYLK3, MYNN, MYO1B, NAA10, NAA30, NABP2, NACC1, NACC2, NADK2, NAPG, NCALD, NCAPG, NCOA1, NCOA2, NCOA4, NCOA7, NDUFB10, NDUFS1, NDUFV1, NEK1, NEK4, NF2, NFATC3,
NFE2L2, NFYC, NHERF1, NHLRC2, NIN, NINL, NIPBL, NKAIN2, NKTR, NLGN1, NME7, NMRAL1, NMT1, NOL11, NOL4L, NOL7, NOL8, NPEPPS, NPTN, NR1H2, NRDC, NRIP3, NSD1, NSD3, NSUN7,
NTN4, NTNG1, NUBPL, NUCLEOLIN, NUDC, NUDCD3, NUDT16L1, NUDT2, NUDT9, NUFIP2, NUP42, NUP98, NUTM1, NXNL1, OAS2, OCIAD2, ODC1, OGA, OR2C1, OR51F2, OR5AP2, ORAI2, OS9, OSBPL8, OTUD7A,
PABPC1, PABPC3, PABPN1, PACSIN2, PAIP2, PAK2, PALS1, PANK3, PARK7, PARP6, PARVG, PATJ, PAXBP1, PBXIP1, PCCB, PCDHB6, PCIF1, PCM1, PCMTD1, PCNX4, PCSK7, PDCD4, PDCL3, PDE4A, PDE7B,
PDIK1L, PDLIM5, PDPK1, PDPK2P, PDZD9, PEX11A, PEX6, PGGHG, PHC3, PHF14, PHF20L1, PHF23, PHLDA1, PIAS2, PIAS4, PICALM, PIGC, PIGR, PIGS, PIK3R1, PIK3R4, PIN4, PIP4K2B, PKM, PKN2,
PLAAT3, PLCB1, PLCG2, PLEKHF1, PLEKHM2, PLEKHS1, PLOD1, PLPPR1, PLPPR5, PLSCR5, PLVAP, PLXNC1, PMEPA1, PNP, PNPLA1, POC5, POLQ, POLR1D, POLR2G, POP1, PPIB, PPIP5K2, PPM1A, PPM1H, PPP1CB,
PPP1R18, PPP1R3B, PPP4R3B, PQBP1, PRDM11, PRDM13, PREPL, PRIMA1, PRKACB, PRKAR2A, PRKCE, PRKD1, PRKD3, PRMT9, PRPF3, PRPF8, PRPH2, PRR14L, PRR32, PRRC2B, PRRC2C, PRSS54, PSD, PTBP3, PTK2,
PTN, PTP4A1, PTP4A2, PTPN11, PTPN3, PTPN4, PTPRJ, PTPRK, PUF60, PUM2, PUS7, PWWP3B, QRICH1, QSER1, RAB11A, RAB1A, RAB27A, RAB29, RAB2A, RAB7A, RABEP1, RABGAP1L, RAC1, RAD21, RAE1,
RAI1, RALBP1, RB1, RBBP6, RBM15, RBM33, RC3H1, RDH16, RDX, REL, RER1, RERE, RESF1, REST, REV3L, RIMKLB, RIPK3, RNASE12, RNF11, RNF145, RNF149, RNF19A, RNF2, RNF216, RNGTT,
RO60, RORA, RP9, RPAP2, RPL27, RPL6, RPLP0, RPLP0P6, RPS17, RPS26, RPS26P11, RPS3A, RPS6KC1, RPSA, RPSA2, RRAGA, RRAGC, RRP12, RRP1B, RSRC2, RTF1, RTTN, RUNX1, RUNX2, RXFP1,
S100A10, SAAL1, SACS, SAFB, SAMD12, SAMD4A, SAMD8, SAMHD1, SAP130, SATB1, SAV1, SCD, SCIMP, SCML2, SCN1B, SCN7A, SCNN1B, SCOC, SDC3, SEC13, SEC16A, SEC24A, SEC31A, SECISBP2L, SEMA6B,
SENP7, SEPTIN9, SERP1, SERPINB8, SERTAD2, SETD2, SETD5, SFMBT1, SFPQ, SFT2D3, SFTPD, SGMS1, SH2D5, SH3BGRL2, SH3GL2, SHCBP1L, SHE, SHOC2, SHROOM2, SHROOM3, SIMC1, SIN3A, SIRT1, SKI, SKIL,
SKP1, SLC12A4, SLC16A1, SLC17A6, SLC1A2, SLC22A1, SLC25A28, SLC27A6, SLC39A12, SLC39A8, SLC41A3, SLC4A8, SLC52A3, SLC75A1, SLC7A2, SLC7A6OS, SLC9A2, SLK, SLMAP, SMAD4, SMAD5, SMAP1, SMARCA2, SMARCB1, SMIM14,
SMPDL3A, SMYD5, SNCAIP, SND1, SNTB1, SNX18, SOCS7, SON, SORD, SOX5, SOX9, SP2, SPAG17, SPATA45, SPATA6, SPATA7, SPDYA, SPECC1, SPEM3, SPEN, SPOPL, SPRED1, SPTBN1, SPTBN2, SREBF2,
SREK1, SRPK2, SRRM1, SRRM2, SRSF9, SSBP1, SSH1, SSH2, ST18, ST3GAL6, ST8SIA2, STAT5A, STAT5B, STAU1, STK17B, STK24, STOML3, STOX2, STRBP, STT3B, STXBP2, STXBP5L, SUCO, SUGP1, SUMO1,
SUPT20H, SVEP1, SWAP70, SYAP1, SYNE2, SYNRG, SYT16, SYT9, TAB3, TADA2B, TAF3, TAOK1, TAPT1, TAS1R2, TASOR2, TAX1BP1, TAX1BP3, TBC1D1, TBC1D10B, TBC1D7, TBC1D8, TBCB, TBX2, TBX3, TCEAL8,
TCF12, TCF3, TCP11L1, TCTN3, TEAD1, TENT5A, TESK2, TESPA1, TET2, TEX10, TEX14, TEX50, TFAM, TGFBR1, THNSL1, THOC2, THPO, THRB, TIMM9, TIRAP, TJP1, TMCC2, TMEM106B, TMEM164, TMEM175,
TMEM232, TMEM260, TMEM63A, TMEM97, TMLHE, TNFRSF13C, TNK2, TNRC18, TNRC6B, TNRC6C, TOMM40L, TOMM70, TOPBP1, TPPP, TRAM1, TRAPPC12, TRIM27, TRIM36, TRIM37, TRIM55, TRIP12, TRIR, TRPM7, TRPS1, TRRAP,
TSEN34, TSGA10, TSTD2, TTC3, TTF1, TTL, TTLL5, TTLL7, TULP4, TUT7, TXNDC12, TYSND1, UAP1L1, UBA1, UBALD2, UBE2D3, UBE2V2, UBFD1, UBP1, UBQLN1, UBR3, UEVLD, UHRF1, UNC13B, USF3,
USP1, USP10, USP15, USP25, USP28, USP44, USP45, USP53, USP54, USP8, USP9X, USPL1, VAT1, VCF1, VCPIP1, VDAC3, VEZF1, VIPR1, VLDLR, VPS13D, VPS35, VPS52, VTI1B, VWCE, WAPL,
WBP1L, WDR12, WDR35, WDR7, WIPF2, WNK1, WWC1, WWC2, XIRP2, YEATS2, YIPF6, YLPM1, YTHDC1, YTHDF2, YWHAB, YY1, ZBBX, ZBTB16, ZBTB20, ZBTB40, ZC3H11A, ZC3H11B, ZC3H13, ZC3H6, ZC3H7B,
ZFC3H1, ZFHX4, ZFP36L1, ZFP90, ZFR, ZFYVE1, ZFYVE16, ZHX1, ZKSCAN1, ZKSCAN8, ZMAT3, ZMYM2, ZNF12, ZNF148, ZNF205, ZNF217, ZNF25, ZNF384, ZNF407, ZNF507, ZNF512B, ZNF513, ZNF518A, ZNF518B, ZNF536,
ZNF629, ZNF652, ZNF704, ZNF750, ZNF777, ZNF786, ZNF800, ZNF821, ZNHIT2, ZRANB1, ZSWIM6, ZW10

Gene set: PMC8335898-12864 2021 7904 MOESM3 ESM.xlsx-up Fts Vs Fs-Unnamed 7
Study: PMC8335898
